phosphatidylinositol-3-phosphate binding
Schizosaccharomyces pombe, Gene Ontology annotations

Binding to phosphatidylinositol-3-phosphate, a derivative of phosphatidylinositol in which the inositol ring is phosphorylated at the 3' position.

Identifier: GO:0032266
Synonyms: phosphatidylinositol 3-phosphate binding; PtdIns-3-P binding
Parent terms: is a phosphatidylinositol phosphate binding
Aspect: molecular function
Evidence codes: IBA biological aspect of ancestor; IDA direct assay; IEA electronic annotation; IMP mutant phenotype; ISO sequence orthology

Genes annotated directly (5):
- snx3 (sorting nexin Snx3): enables, IEA; ISO; IBA
- vps36 (ESCRT-II subunit protein VPS36): enables, IEA
- spo7 (ArfGEF Spo7): enables, IMP PMID:21775631
- atg20 (sorting nexin Atg20): enables, ISO; IBA
- sst4 (ESCRT 0 complex subunit sst4): enables, IDA PMID:17951524; IBA

Genes annotated directly: enables, ISO (6):
pep7, fab1, pld1, atg24, pib1, atg2402

Genes annotated directly: enables, IBA (7):
- snx41 (sorting nexin Snx41)
- atg1802 (phosphatidylinositol-3,5-bisphosphate binding protein Atg1802)
- atg1803 (WD repeat-containing protein Atg1803)
- atg2 (autophagy-associated protein Atg2)
- mvp1 (sorting nexin Mvp1)
- vps17 (retromer complex subunit Vps17)
- atg1801 (WD repeat-containing protein Atg1801)
